Organism: Rattus norvegicus
Source: Gene Ontology annotations
Aspect: molecular function
Evidence codes: IEA electronic annotation; ISO sequence orthology; ISS sequence or structural similarity

Genes annotated directly (2):
- Slc25a17 (solute carrier family 25 member 17): enables, IEA; ISO
- Slc25a42 (solute carrier family 25, member 42): enables, ISS; ISO

GO term: AMP transmembrane transporter activity
Enables the transfer of AMP, adenosine monophosphate, from one side of a membrane to the other.
Identifier: GO:0080122
Synonyms: adenosine monophosphate transmembrane transporter activity
Parent terms: is a adenine nucleotide transmembrane transporter activity; is a purine ribonucleotide transmembrane transporter activity
